# Monocyte, Nasopharynx, Nasopharyngeal Cancer

Organism: Homo sapiens
Source: CellMarker 2.0
Tissue: Nasopharynx
Condition: Nasopharyngeal Cancer

Marker genes (19):
- APOBEC3A (apolipoprotein B mRNA editing enzyme catalytic subunit 3A): experiment (PMID 32686767)
- APOBEC3B (apolipoprotein B mRNA editing enzyme catalytic subunit 3B): experiment (PMID 32686767)
- CCL2 (C-C motif chemokine ligand 2): experiment (PMID 32686767)
- CCL20 (C-C motif chemokine ligand 20): experiment (PMID 32686767)
- COXFA4L3 (cytochrome c oxidase associated subunit FA4L3): experiment (PMID 32686767)
- CXCL8 (C-X-C motif chemokine ligand 8): reported as IL8; experiment (PMID 32686767)
- EREG (epiregulin): experiment (PMID 32686767)
- FCN1 (ficolin 1): experiment (PMID 32686767)
- FPR1 (formyl peptide receptor 1): experiment (PMID 32686767)
- G0S2 (G0/G1 switch 2): experiment (PMID 32686767)
- IL1B (interleukin 1 beta): experiment (PMID 32686767)
- IL1RN (interleukin 1 receptor antagonist): experiment (PMID 32686767)
- S100A12 (S100 calcium binding protein A12): experiment (PMID 32686767)
- S100A4 (S100 calcium binding protein A4): experiment (PMID 32686767)
- S100A8 (S100 calcium binding protein A8): experiment (PMID 32686767)
- S100A9 (S100 calcium binding protein A9): experiment (PMID 32686767)
- SOD2 (superoxide dismutase 2): experiment (PMID 32686767)
- TIMP1 (TIMP metallopeptidase inhibitor 1): experiment (PMID 32686767)
- VCAN (versican): experiment (PMID 32686767)

Cell Ontology: CL:0000576
Papers: Single-cell transcriptomics reveals regulators underlying immune cell diversity and immune subtypes associated with prognosis in nasopharyngeal carcinoma. Cell research 2020 (PMID 32686767)
